microRNA set: Tmprss11f
Species: Mus musculus
Database: miEAA, miRTarBase mature

microRNAs (1):
- mmu-miR-466l-3p
